Organism: Homo sapiens
Source: Harmonizome dataset TISSUES Experimental Tissue Protein Expression Evidence Scores
Set type: tissue
Association: protein-tissue associations by integrating evidence from experimental studies
Measurement: association by data aggregation

Genes (109):
TMSB4XP8, TMSB4X, SERPINE2, RTN4, PGAM4, PTX3, RPL39, RPS15A, NPM1, RPL41, LDHA, RPL36A, EEF2, SERPINE1, CCL2, RPL34, RPL32, RPL30, POSTN, TGFBI, RPL27A, PGAM1, EML6, RPLP1, RPLP0,
NUP210L, CCN2, RPS13, RPS11, RPS16, HSPA8, RPS7, RPS6, RPS5, RPS9, RPS8, RPL28, RPL24, RPL27, RPL23, COL3A1, HSPA5, RPS27A, RPS15, RPS19, RPS18, SNX22, VIM, COL1A1, RPS26P6,
RPL17, RPL11, PLEKHA7, SRPX, TPT1, CALM2, RPS28, RPS29, SNX32, CKAP4, OAZ1, RPL8, RPL9, RPL6, RPL4, RPL5, RACK1, RPS23, RPS25, RPS24, ENO1, RPL17P9, RPL18A, MGP, TIMP1,
TUBA1A, YBX1, UBA52, COL1A2, RPL37A, RPS26, FTH1, S100A11, RHOA, RBFOX2, RPL37, P4HB, MYL6, LGALS1, FN1, EIF1, RPS3A, KIF23, CD63, SPARC, EFEMP1, ANXA5, S100A10, B2M, IGFBP7,
H2AZ1, TMSB10, MYL12A, MMP1, FSTL1, UBB, UBC, ANXA1, MYL6B

Set: parenchyma
The tissue characteristic of an organ, as distinguished from associated connective or supporting tissues. (BRENDA Tissue and Enzyme Source Ontology, BTO_0001539)
